GO term: response to osmotic stress
Species: Macaca mulatta
Database: Gene Ontology annotations
Description: Any process that results in a change in state or activity of a cell or an organism (in terms of movement, secretion, enzyme production, gene expression, etc.) as a result of a stimulus indicating an increase or decrease in the concentration of solutes outside the organism or cell.
Identifier: GO:0006970
Synonyms: osmotic response; osmotic stress response
Parent terms: is a response to stress; is a response to abiotic stimulus
Child terms with annotated genes: hypotonic response (7); hyperosmotic response (8); response to salt stress (5); response to non-ionic osmotic stress (1); cellular response to osmotic stress (24)
Aspect: biological process
Evidence codes: IEA electronic annotation

Genes annotated directly: involved in, IEA (6):
- PDZD8 (PDZ domain containing 8)
- PLK3 (polo like kinase 3)
- LRRC8A (leucine rich repeat containing 8 VRAC subunit A)
- MAPK13 (mitogen-activated protein kinase 13)
- KCNMA1 (potassium calcium-activated channel subfamily M alpha 1)
- ATF2 (activating transcription factor 2)

Further genes annotated to more specific terms (25):
- WNK1 (WNK lysine deficient protein kinase 1)
- SERPINB6 (serpin family B member 6)
- SLC12A6 (solute carrier family 12 member 6)
- NLK (nemo like kinase)
- STK39 (serine/threonine kinase 39)
- MYLK (myosin light chain kinase)
- PKD2 (polycystin 2, transient receptor potential cation channel)
- WNK3 (WNK lysine deficient protein kinase 3)
- TRPV4 (transient receptor potential cation channel subfamily V member 4)
- RCSD1 (RCSD domain containing 1)
- SLC12A5 (solute carrier family 12 member 5)
- OXSR1 (oxidative stress responsive kinase 1)
- AKR1B1 (aldo-keto reductase family 1 member B)
- CAPN3 (calpain 3)
- EPO (erythropoietin)
- TRPV3 (transient receptor potential cation channel subfamily V member 3)
- ATP1A1 (ATPase Na+/K+ transporting subunit alpha 1)
- YBX3 (Y-box binding protein 3)
- PTGS2 (prostaglandin-endoperoxide synthase 2)
- DDX3X (DEAD-box helicase 3 X-linked)
- LRRC8E (leucine rich repeat containing 8 VRAC subunit E)
- SLC4A11 (solute carrier family 4 member 11)
- CASP3 (caspase 3)
- LRRC8D (leucine rich repeat containing 8 VRAC subunit D)
- ZFP36L1 (ZFP36 ring finger protein like 1)
